Organism: Homo sapiens
Source: Harmonizome dataset Pathway Commons Protein-Protein Interactions
Set type: interacting protein
Association: protein-protein associations from low-throughput or high-throughput protein-protein interaction data
Measurement: association by data aggregation

Genes (155):
PTTG1IP, ACOT9, GET3, RAC1, CPSF7, MYL6, CDH1, CST4, AP2M1, SEC24B, ITGA3, FLNC, RAB12, ARHGEF10L, CLTA, AP2S1, CSTA, ANXA1, LPCAT2, DNM2, EPS15L1, ANXA2, EHD1, ITGB4, PITPNB,
AP1B1, DSTN, MYO6, AP2B1, DTYMK, RAB14, RTRAF, CCNT1, SPTAN1, CD44, MEA1, RSU1, AKT1, AHCY, UBC, ENO1, CPSF6, SLC1A5, LAMP1, ITGB1, UBQLN2, SPTBN1, GPA33, WASHC4, SEC23B,
MIF, COBLL1, YLPM1, ATP1A1, SLC2A3, TOMM34, CD63, PYCR1, EIF3M, ILF3, TRAF2, PDCD10, MOGS, HNRNPL, CDC42, CLTC, RAC2, ACTB, STON2, CD9, PLEC, NECAP2, RDX, PHACTR4, SF3B2,
NRF1, CAMK2G, MASP1, CRK, PIP, NUMB, ITGAV, MYO1A, MCAM, CAND1, BCR, EPS15, MALT1, EPB41L1, TRIO, MAPRE1, REPS1, ADD1, RRAS, RAB1A, GRB2, CDH3, CTNNB1, HNRNPA2B1, RAB6A,
DAB2, MUC13, SLC2A1, AGR2, TFRC, CDCP1, MYL12A, EPCAM, BPNT1, CTNND1, SYNGR2, SLC7A1, EGFR, ITGB5, KRT33A, AAK1, TOMM70, AP2A2, KRT36, RHOB, PTGES2, IQGAP1, MYL6B, PRKDC, PLCB3,
SLC25A11, HLA-A, ITGA6, SLC2A14, ATP1B3, MCCC2, CTNNA1, AP2A1, EZR, HSPH1, SDCBP, RAB5C, KRAS, FLNA, AURKA, SRP14, MSN, FLNB, RAB7A, ACTN4, PRDX1, NPM1, IGF2BP2, HSPA1B, IWS1,
BMP2K, NUP155, RAB15, ITGA2, CAPZB

Gene set: FCHO2
FCH domain only 2.  (NCBI Entrez Gene Database, 115548)
Link: http://www.ncbi.nlm.nih.gov/gene/115548
